Organism: Xenopus laevis
Source: Alliance of Genome Resources disease annotations
Evidence codes: IEA electronic annotation

Associated genes (1):
- cntnap1.L (contactin associated protein 1 L homeolog): implicated via orthology, IEA based on CNTNAP1 (Hsa)

Disease: congenital hypomyelinating neuropathy 3
A congenital hypomyelinating neuropathy characterized by polyhydramnios, severe hypotonia, profoundly impaired psychomotor development, severely decreased nerve conduction properties, hypomyelination, and cerebral and cerebellar atrophy that has material basis in homozygous or compound heterozygous mutation in the CNTNAP1 gene on chromosome 17q21. Contractures may also manifest.
Identifier: DOID:0070680
Synonyms: CHN3
Parent terms: is a autosomal recessive disease; is a congenital hypomyelinating neuropathy
